microRNA set: dendritic transport of messenger ribonucleoprotein complex (GO:0098963)
Species: Mus musculus
Database: miEAA, GO Annotations indirect mature

microRNAs (6):
- mmu-miR-466i-5p
- mmu-miR-466l-5p
- mmu-miR-466k
- mmu-miR-297a-5p
- mmu-miR-466d-5p
- mmu-miR-136-5p
